# SKOR1 (SKI family transcriptional corepressor 1)

Organism: Homo sapiens
Source: ChEA3 tissue library, adipose
Content: genes co-expressed with the factor in samples of this tissue

Co-expressed genes (300):
CD177, FXYD6-FXYD2, RBAK-RBAKDN, PRPH, SHF, SCNN1G, RP11-434D12.1, TMEM191A, ZBTB32, ALDH3A1, ALKAL2, ADAD2, SPEM1, TMEM258, RP3-369A17.6, RP5-874C20.8, CTD-2026G22.1, WFDC9, C6orf118, RNF183, RP11-169K16.8, AC002985.3, MPO, RFX4, LYLDT1,
PYDC1, KRT17P5, RASAL1, NT5C3AP1, TCN1, MAEL, RPL28, MROH2B, EPX, GABRD, KIF5A, GAL3ST1, C8G, NRG2, NLRP6, RBM11, CEACAM5, CATSPER3, YWHABP2, RP11-1365D11.1, ZIM2, CPSF4L, LMNTD2, VWA2, FCN3,
PMF1-BGLAP, VASP, GYPA, AQP7P3, ARPC4-TTLL3, GFRA3, PTPN5, PRRG2, DHX40P1, ARHGEF19, CHURC1-FNTB, RIBC1, TSKS, RBM19, RPS16, ABLIM2, APOBEC3H, PHF24, CFAP65, ART5, YPEL4, TBATA, YBX3, CANX, LY75-CD302,
AIRE, TRPC3, JAKMIP3, AC008074.1, INMT-MINDY4, OIP5, CCNP, CXCL13, RP11-195F19.5, C5orf34, HSF2BP, EIF1, SMIM5, SH2D2A, AC002310.11, C14orf93, IQCH, SH2D4B, SLC8A3, TMIGD3, CNTN4, DLGAP3, LIAT1, PPFIA2, KIF17,
GS1-259H13.13, TNNT3, ADAMDEC1, CFAP61, APOC3, CATIP, PIWIL4, EBF4, MTMR14, SPMIP6, RSPO2, LRRC56, AC074141.1, GMDS, PARP16, CATSPER2P1, CFAP20DC, BATF, PLEKHA4, SNF8, SMCO4, ARHGEF25, CCDC62, PKD1L3, SDCBP,
LIPT2, PKIG, RP11-206L10.8, ZMYND10, IGLV8-61, PLB1, MAP7D1, ZNF747, TTLL10, TLE6, TRIM7, LYPD3, ZNF833P, LOC102724594, NOS3, ZNF593, SLC37A1, PPP1R35, TERF2, SYS1-DBNDD2, MTCL3, P2RY2, S100A6, ATP6V0C, STX4,
GOLGA8K, CRACDL, MST1R, LENG1, ZNF559-ZNF177, PCGF2, ANG, DGKG, ZBTB49, FAM161B, PCSK4, IL34, NRXN2, RHOA, ABC12-47964100C23.1, WNK3, AURKC, HAUS8, ASRGL1, PSME1, CTD-2583A14.10, LAMC3, RHOC, COCH, SWSAP1,
CAND2, ZHX1-C8orf76, CFAP57, RP4-777O23.3, ZNF670, RAP1A, ELL3, DCUN1D2, ETV7, PRPF31, S100A2, SLC22A4, GJA5, CHD4, SMIM26, TRAIP, CNOT10, MYH9, TCTN2, NRAP, BEND7, DENND6B, TMEM40, ZDHHC1, TEN1,
PCBP2, DAGLA, ABRAXAS1, EIF2B4, TESC, BST2, KCNQ1, ZNF622, CACNA2D2, PARD6A, ERVK3-1, DONSON, ZNF205, GGT5, ZNF852, AK7, SERPINF2, NSMCE1, ZNF530, NYAP1, VIL1, RPS6KB2, TYROBP, RP11-578F21.6, SSPOP,
SNRPD2, AKAP8, SPAG7, RP11-793H13.10, SAFB, NAP1L4, OR7E38P, KHK, SSRP1, TDRD1, LRRC23, ADGRF2P, TRAF3IP2, ZNF410, WDR24, C16orf95, TOP1MT, TMEM39B, ZNF846, ZSWIM5, CCDC163, E2F4, SAXO4, ZNF34, AGMO,
TDRKH, EIF2B2, CDKN3, TXNL4B, NCK2, GFAP, GEM, BMX, C3orf38, BBOF1, PINK1, OVGP1, ABCB1, LMTK1, R3HDM2, MDH1B, IL12RB2, JPH1, KIZ, RPGR, NEURL4, ADM, DRP2, MAT2B, RALBP1,
CCDC120, MPP2, CCDC157, EPN1, RP11-159D12.5, CAPN3, SPEF1, ZFP91-CNTF, THRAP3, CCDC9, ZSCAN20, ZFP37, CROCCP2, NAE1, RNF2, SRA1, DNAJC6, RIMS3, PRCC, PES1, RNF126, CEP131, PSORS1C1, CBY1, LAMTOR2
